GO term: thiamine salvage
Species: Schizosaccharomyces pombe
Database: Gene Ontology annotations
Description: A process that generates thiamine (vitamin B1) from derivatives of it without de novo synthesis.
Identifier: GO:0036172
Parent terms: is a pyrimidine-containing compound salvage; is a thiamine biosynthetic process
Aspect: biological process
Evidence codes: EXP inferred from experiment; IBA biological aspect of ancestor; IMP mutant phenotype

Genes annotated directly (2):
- pho4 (thiamine-repressible acid phosphatase Pho4): involved in, IMP PMID:2249257
- tnr3 (thiamine diphosphokinase Tnr3/ Nudix hydrolase fusion protein): involved in, EXP PMID:23834287; IBA
